Set: Cation-transporting ATPase Complex (GO:0090533)
Species: Homo sapiens
Database: Enrichr library GO Cellular Component 2026
Set type: genes annotated to a Gene Ontology cellular component
Resource: http://www.geneontology.org/

Genes (20):
ABCC8, SLC9A1, ATP4B, ATP1B2, FXYD2, ATP1A1, ATP1A3, PLN, ATP1B1, KCNJ8, ATP1A2, ATP2A2, FXYD4, ATP12A, ATP1A4, ATP6AP1, ABCC9, FXYD1, ATP1B3, ATP6V1D
